# negative regulation of cell volume

Organism: Bos taurus
Source: Gene Ontology annotations
Aspect: biological process
Evidence codes: IEA electronic annotation; ISA sequence alignment

Any process that decreases cell volume.

Genes annotated directly (2):
- CLCN3 (chloride voltage-gated channel 3): involved in, IEA
- KCNMA1 (potassium calcium-activated channel subfamily M alpha 1): involved in, ISA PMID:8973172

Identifier: GO:0045794
Parent terms: is a cell volume homeostasis
